Organism: Candida albicans SC5314
Source: Gene Ontology annotations
Aspect: molecular function
Evidence codes: IBA biological aspect of ancestor; IGI genetic interaction; ISS sequence or structural similarity

Genes annotated directly (2):
- ARO4: enables, IGI with SGD:S000002442, SGD:S000000453 PMID:11988503; ISS PMID:11988503; ISS PMID:8625423; IBA
- ARO3: enables, IGI with SGD:S000002442, SGD:S000000453 PMID:7901125; ISS PMID:7901125; IBA

GO term: 3-deoxy-7-phosphoheptulonate synthase activity
Catalysis of the reaction: D-erythrose 4-phosphate + H2O + phosphoenolpyruvate = 7-phospho-2-dehydro-3-deoxy-D-arabino-heptonate + phosphate.
Identifier: GO:0003849
Synonyms: 2-dehydro-3-deoxyphosphoheptonate aldolase activity
Parent terms: is a transferase activity, transferring alkyl or aryl (other than methyl) groups
